Organism: Homo sapiens
Source: Harmonizome dataset COSMIC Cell Line Gene CNV Profiles
Set type: cell line
Association: gene-cell line associations by copy number variation of gene across cell lines
Measurement: copy number variation by microarray

High copy number (383):
PALS2, TRIL, GSDME, OSBPL3, CPVL, LOC100506497, NPY, PRR15, NPVF, AIMP2, CCZ1, CYCS, ZDHHC4, ANKRD61, MIR550A3, CHN2, GPR141, OCM, STEAP1B, RSPH10B, CCZ1B, EPDR1, SFRP4, RNU6-16P, NME8,
ZNF815P, MIR148A, PMS2CL, PMS2, ZNF853, EIF2AK1, USP42, CREB5, DAGLB, LOC100506178, GRID2IP, STARD3NL, RSPH10B2, KDELR2, FAM220A, INTS15, SPMIP4, RAC1, ZNF12, CYTH3, DPY19L2P3, GNA12, FASTKD4, CCM2, NFE2L3,
HOXA10-HOXA9, TFAMP1, OGDH, C7orf25, URGCP-MRPS24, PGAM2, LOC401320, ELMO1, SEPTIN7, MRPS24, TTYH3, MICALL2, UBE2D4, MATCAP2, IQCE, SNHG15, NACAD, LOC100506895, NUDT1, EIF3B, MYO1G, MYL7, DDX56, SP4, STK31,
POLM, NEUROD6, RPS2P32, INTS1, NPC1L1, MAFK, TMEM184A, HOXA-AS3, MRM2, JAZF1-AS1, RASA4CP, NUDCD3, TOMM7, DBNL, BLVRA, SNX8, COA1, FAM221A, HECW1, AQP1, URGCP, LFNG, TRA2A, HERPUD2, IGF2BP3,
YKT6, HYCC1, GPNMB, PSMA2, MAD1L1, RAMP3, CLK2P1, HOXA5, HOXA4, HOXA3, HOXA2, HOXA1, HOXA9, MINDY4, CHST12, HOTAIRM1, SNORA5B, SNORA5C, LOC401296, WIPF3, MIR3943, MRPL32, PSMG3, UNCX, HOXA6,
HOXA7, EEPD1, ELFN1, AOAH-IT1, HOXA13, HOXA11, HOXA10, INMT-MINDY4, HOTTIP, FKBP14, SNORD93, HOXA11-AS, PLEKHA8, BRAT1, INMT, RAPGEF5, KLHL7, GCK, AOAH, GLI3, POLD2, HNRNPA2B1, GHRHR, CAMK2B, EVX1,
VPS41, LINC00957, AMZ1, ANLN, IL6, SPDYE1, MALSU1, LOC541472, MIR1200, AMPH, MIR4655, POLR2J4, ZFAND2A, SCRN1, AEBP1, CRHR2, PSMG3-AS1, CBX3, NUP42, STK17A, ADCYAP1R1, MIR4649, MIR4648, CCDC126, MIR196B,
GGCT, GARS1, TMED4, CFAP144P1, TBX20, KIAA0087, RNF216, RNF216-IT1, NPSR1, HIBADH, DPY19L1, FSCN1, POU6F2-AS1, NOD1, LINC02860, FBXL18, MIR550B1, DNAAF5, CHLSN, DNAH11, DPY19L2P1, COX19, CDCA7L, ZMIZ2, LOC401324,
MIR550A1, H2AZ2, NPSR1-AS1, CYP2W1, MIR589, GET4, ZNRF2, IGFBP1, SKAP2, MIR339, DKFZP586I1420, GPR146, LOC441204, ADAP1, SUN1, IGFBP3, ACTB, PURB, SNX10, PPIA, BMPER, RPL23P8, LOC100130673, ITPRID1, SEPTIN7P2,
LOC100131257, YAE1, ADCY1, ABCB5, POU6F2, SP8, LSM5, ITGB8, TAX1BP1, RALA, CDK13, JAZF1, MPLKIP, LOC646999, RP9P, PPP1R17, KBTBD2, MACC1-AS1, MIR550B2, DPY19L1P2, MIR550A2, ZNRF2P1, PDE1C, TMEM196, MIR3146,
INHBA, CDC14C, INHBA-AS1, POLR1F, MACC1, C1GALT1, FERD3L, VWC2, TWIST1, FIGNL1, ZPBP, SPMIP7, IKZF1, DDC, RPA3, HDAC9, SNX13, MIOS, PRPS1L1, GRB10, COL28A1, GLCCI1, PHF14, AHR, COBL,
ICA1, MIR3147, NXPH1, COXFA4, LOC100130849, GUSBP10, DKFZp434L192, ZNF716, LOC650226, AGR2, AGR3, TSPAN13, ETV1, CRPPA, ARL4A, SCIN, AGMO, VWDE, SOSTDC1, MIR4283-1, ANKMY2, LRRC72, MEOX2, TMEM106B, POM121L12,
SUMF2, SNORD56, THSD7A, SNORA15, NUPR2, PSPH, CCT6A, PHKG1, CHCHD2, NIPSNAP2, ZNF713, PER3P1, DGKB, MRPS17, SEPTIN14, SNORA22, HPVC1, VSTM2A, VOPP1, SEC61G, LANCL2, EGFR-AS1, EGFR, DEFB103A, DEFB106A,
DEFB4B, DEFB104B, SPAG11B, TARP, ZNF705B, DEFB105A, DEFB107A, FAM90A10, FAM90A7, SPAG11A, DEFB107B, DEFB4A, TRGC2, TRGV3, LOC646762, KLHL7-DT, CARD11, TNRC18, PRKAR1B, WIPI2, LOC442497, RBAK, SLC29A4, ZNF890P, PDGFA,
FAM20C, RBAKDN, FLJ44511, PAPOLB, RBAK-RBAKDN, RNF216P1, RADIL, MIR4656, LINC00265, FOXK1, MMD2, AP5Z1, BBS9, FKBP9, PKD1L1-AS1, LINC00525, LINC02902, RP9, NT5C3A, DPY19L1P1, AVL9, SNORD65, SUN3, UPP1, TNS3,
HUS1, PKD1L1, SDK1, C7orf57, SNORA9, ABCA13, ZNF479, BZW2

Low copy number (11):
- NF2 (NF2, moesin-ezrin-radixin like (MERLIN) tumor suppressor)
- MIR2053 (microRNA 2053)
- FHAD1 (forkhead associated phosphopeptide binding domain 1)
- EFHD2 (EF-hand domain family member D2)
- CTRC (chymotrypsin C)
- CASP9 (caspase 9)
- CELA2A (chymotrypsin like elastase 2A)
- CELA2B (chymotrypsin like elastase 2B)
- DNAJC16 (DnaJ heat shock protein family (Hsp40) member C16)
- CSMD3 (CUB and Sushi multiple domains 3)
- DMD (dystrophin)

Set: H2461
cell line derived from -666 (Catalogue of Somatic Mutations In Cancer)
